Organism: Homo sapiens
Source: Harmonizome dataset GlyGen Glycosylated Proteins
Set type: glycan
Association: protein-ligand (chemical) associations curated from protein association studies
Measurement: association by literature curation

Genes (18):
PTGDS, IGHG3, IGHG1, ITGA5, CGB3, VWF, F3, IGHA1, TFRC, IGHG2, AFP, ITGB1, IGHG4, CGA, CELA3B, PTPRC, IGHM, BACE1

Set: G25520XG
Link: https://glygen.org/glycan/G25520XG
